Organism: Homo sapiens
Source: GenCC gene-disease validity submissions

Genes (1):
- SMARCB1 (SWI/SNF related BAF chromatin remodeling complex subunit B1): definitive (autosomal dominant, Ambry Genetics); definitive (autosomal dominant, ClinGen) PMID:10521299 PMID:10739763; strong (autosomal dominant, Genomics England PanelApp); strong (autosomal dominant, Labcorp Genetics (formerly Invitae)) PMID:10521299 PMID:21208904; 1 more

Disease: rhabdoid tumor predisposition syndrome 1
Identifier: MONDO:0012252
